microRNA set: regulation of cell-substrate adhesion
Species: Homo sapiens
Database: miEAA, miRPathDB GO Biological process mature

microRNAs (38):
- hsa-miR-31-5p
- hsa-miR-195-5p
- hsa-miR-144-5p
- hsa-miR-146a-5p
- hsa-miR-30a-3p
- hsa-miR-125a-5p
- hsa-miR-22-3p
- hsa-miR-155-5p
- hsa-miR-410-3p
- hsa-miR-135a-5p
- hsa-miR-21-5p
- hsa-miR-199a-5p
- hsa-miR-27a-5p
- hsa-miR-200c-3p
- hsa-miR-6716-3p
- hsa-miR-205-5p
- hsa-miR-29a-3p
- hsa-miR-182-5p
- hsa-miR-494-3p
- hsa-miR-34a-3p
- hsa-miR-148a-3p
- hsa-miR-124-3p
- hsa-miR-214-3p
- hsa-miR-203a-3p
- hsa-miR-145-5p
- hsa-miR-199a-3p
- hsa-miR-206
- hsa-miR-296-5p
- hsa-miR-16-5p
- hsa-miR-152-3p
- hsa-miR-139-5p
- hsa-miR-193a-3p
- hsa-miR-126-3p
- hsa-miR-429
- hsa-miR-29b-3p
- hsa-miR-200b-3p
- hsa-miR-1-3p
- hsa-miR-29c-3p
